Organism: Gallus gallus
Source: Gene Ontology annotations
Aspect: molecular function
Evidence codes: IBA biological aspect of ancestor; IEA electronic annotation; ISS sequence or structural similarity

Genes annotated directly (3):
- N4BP1 (NEDD4 binding protein 1): enables, IEA; ISS
- TOM1 (target of myb1 membrane trafficking protein): enables, IEA; ISS
- USP13: enables, ISS; IEA

Genes annotated directly: enables, IBA; IEA (6):
- UBXN7 (UBX domain protein 7)
- FAF2 (Fas associated factor family member 2)
- RAD23A (RAD23 homolog A, nucleotide excision repair protein)
- RAD23B (RAD23 homolog B, nucleotide excision repair protein)
- OTUB1
- FAF1 (Fas associated factor 1)

Genes annotated directly: enables, IBA (7):
- NSFL1C (NSFL1 cofactor)
- RAE1 (ribonucleic acid export 1)
- UBXN11 (UBX domain protein 11)
- UBXN2A (UBX domain protein 2A)
- UBXN2B (UBX domain protein 2B)
- UEVLD (UEV and lactate/malate dehyrogenase domains)
- WDR48 (WD repeat domain 48)

Genes annotated directly: enables, IEA (44):
ADAM17, NUP62CL, TNFAIP3, EPS15, GGA1, SIRT2, VPS36, STAM2, USP5, RNFT1, UCHL1, NBR1, TP53INP2, JARID2, ADRM1, MDM2, AUP1, RNF168, SQSTM1, PARK2, TRIM32, N4BP2, STAM, CXCR4, TAB3,
FBXO7, GGA2, CUEDC2, UBR5, NEDD4, TOM1L2, LOC107049018, NOD1, USP16, DNAJB2, CUEDC1, RNF19B, AMFR, LOC100858626, GGA3, SPRTN, RNF8, TOM1L1, SMARCAD1

Genes annotated directly: enables, IEA; IBA (5):
ASCC2, HGS, TOLLIP, UBAP1, UBAP1L

GO term: ubiquitin binding
Binding to ubiquitin, a protein that when covalently bound to other cellular proteins marks them for proteolytic degradation.
Identifier: GO:0043130
Parent terms: is a ubiquitin-like protein binding
